microRNA set: DNA replication
Species: Homo sapiens
Database: miEAA, KEGG mature

microRNAs (538):
hsa-miR-628-5p hsa-miR-6866-5p hsa-miR-1185-1-3p hsa-miR-6768-3p hsa-miR-4786-3p hsa-miR-548g-5p hsa-miR-539-5p hsa-miR-4251 hsa-miR-8054 hsa-miR-6864-3p hsa-miR-5571-5p hsa-miR-1262 hsa-miR-3652 hsa-miR-4295 hsa-miR-5681b hsa-miR-520a-3p hsa-miR-4708-3p hsa-miR-615-3p hsa-miR-548x-5p hsa-miR-302d-3p hsa-miR-520d-3p hsa-miR-216a-5p hsa-miR-17-5p hsa-miR-5089-5p hsa-miR-301b-3p
hsa-miR-6799-5p hsa-miR-4720-5p hsa-miR-1273h-5p hsa-miR-6720-5p hsa-miR-4728-5p hsa-miR-3675-3p hsa-miR-561-5p hsa-miR-4269 hsa-miR-548e-5p hsa-miR-6894-5p hsa-miR-129-5p hsa-miR-423-5p hsa-miR-210-3p hsa-miR-202-3p hsa-miR-7160-5p hsa-miR-3117-5p hsa-miR-4739 hsa-miR-3940-3p hsa-miR-6868-3p hsa-miR-4253 hsa-miR-219a-1-3p hsa-miR-4325 hsa-miR-3162-5p hsa-miR-4639-3p hsa-miR-4728-3p
hsa-miR-3160-3p hsa-miR-6736-3p hsa-miR-30c-5p hsa-miR-520b-3p hsa-miR-5087 hsa-miR-34a-5p hsa-miR-4514 hsa-miR-520e-3p hsa-miR-1279 hsa-miR-1253 hsa-miR-1301-5p hsa-miR-7151-3p hsa-miR-4676-5p hsa-miR-6820-5p hsa-miR-377-5p hsa-miR-1225-3p hsa-miR-5589-5p hsa-miR-6730-3p hsa-miR-18b-3p hsa-miR-4786-5p hsa-miR-4439 hsa-miR-4779 hsa-miR-5580-3p hsa-miR-153-3p hsa-miR-940
hsa-miR-4481 hsa-miR-3605-5p hsa-miR-147b-3p hsa-miR-219b-3p hsa-miR-4645-5p hsa-miR-3975 hsa-miR-373-5p hsa-miR-1-3p hsa-miR-99b-5p hsa-miR-1275 hsa-miR-30a-5p hsa-miR-6890-3p hsa-miR-4729 hsa-miR-4486 hsa-miR-373-3p hsa-miR-1237-3p hsa-miR-20a-5p hsa-miR-1976 hsa-miR-6888-5p hsa-miR-15a-5p hsa-miR-675-3p hsa-miR-3178 hsa-miR-4793-3p hsa-miR-548g-3p hsa-miR-1827
hsa-miR-374c-3p hsa-miR-6502-5p hsa-miR-583 hsa-miR-548ah-5p hsa-miR-4799-3p hsa-miR-6779-5p hsa-miR-3664-3p hsa-miR-3689c hsa-miR-122-5p hsa-miR-124-3p hsa-miR-3152-5p hsa-miR-4323 hsa-miR-500b-3p hsa-miR-3605-3p hsa-miR-766-5p hsa-miR-25-3p hsa-miR-145-3p hsa-miR-5690 hsa-miR-512-3p hsa-miR-4524a-3p hsa-miR-548u hsa-miR-3184-3p hsa-miR-8069 hsa-miR-4709-3p hsa-miR-6870-5p
hsa-miR-597-3p hsa-miR-877-5p hsa-miR-3185 hsa-miR-192-5p hsa-miR-6785-5p hsa-miR-3613-3p hsa-miR-5590-3p hsa-miR-20b-5p hsa-miR-6746-5p hsa-miR-4692 hsa-miR-24-3p hsa-miR-4683 hsa-miR-3130-5p hsa-miR-4789-5p hsa-miR-6800-3p hsa-miR-140-5p hsa-miR-3614-5p hsa-miR-7111-5p hsa-miR-1324 hsa-miR-890 hsa-miR-6729-5p hsa-miR-4753-3p hsa-miR-520c-3p hsa-miR-1296-5p hsa-miR-3184-5p
hsa-miR-1229-3p hsa-miR-30d-5p hsa-miR-508-5p hsa-miR-4430 hsa-miR-6863 hsa-miR-3609 hsa-miR-616-5p hsa-miR-4266 hsa-miR-500a-5p hsa-miR-6883-5p hsa-let-7b-3p hsa-miR-4722-3p hsa-miR-3925-3p hsa-miR-5582-5p hsa-miR-766-3p hsa-miR-4500 hsa-miR-542-3p hsa-miR-4693-3p hsa-miR-188-3p hsa-miR-6741-3p hsa-miR-4288 hsa-miR-302a-3p hsa-miR-18a-3p hsa-miR-23b-5p hsa-miR-3165
hsa-miR-147a hsa-miR-1304-5p hsa-miR-6823-3p hsa-miR-6882-3p hsa-miR-1234-3p hsa-miR-1265 hsa-miR-6878-5p hsa-miR-142-5p hsa-miR-6780a-5p hsa-miR-8086 hsa-miR-133a-5p hsa-miR-26b-5p hsa-miR-6893-5p hsa-miR-371a-5p hsa-miR-4763-3p hsa-miR-381-3p hsa-miR-6790-3p hsa-miR-16-5p hsa-miR-942-5p hsa-miR-548aj-5p hsa-miR-4678 hsa-let-7g-5p hsa-miR-1206 hsa-miR-4480 hsa-miR-21-3p
hsa-miR-6778-3p hsa-miR-6506-5p hsa-miR-4999-3p hsa-miR-301a-3p hsa-miR-6788-5p hsa-miR-193b-3p hsa-miR-519a-3p hsa-miR-29a-3p hsa-miR-6077 hsa-miR-372-3p hsa-miR-4731-5p hsa-miR-3944-5p hsa-miR-4279 hsa-miR-3135b hsa-miR-619-5p hsa-miR-196a-5p hsa-let-7c-5p hsa-miR-1321 hsa-miR-98-3p hsa-miR-661 hsa-miR-4252 hsa-miR-376a-5p hsa-miR-1296-3p hsa-miR-548n hsa-miR-2276-3p
hsa-miR-5003-5p hsa-miR-6778-5p hsa-miR-302b-3p hsa-let-7f-5p hsa-miR-6791-3p hsa-miR-98-5p hsa-miR-519c-3p hsa-miR-149-5p hsa-miR-18a-5p hsa-miR-4293 hsa-miR-6856-3p hsa-miR-195-5p hsa-miR-8085 hsa-miR-324-3p hsa-miR-297 hsa-miR-143-5p hsa-miR-1233-5p hsa-miR-3145-3p hsa-miR-501-5p hsa-miR-150-5p hsa-miR-1226-3p hsa-miR-155-5p hsa-miR-6727-3p hsa-miR-6745 hsa-miR-6857-3p
hsa-miR-1199-3p hsa-miR-6855-3p hsa-miR-1301-3p hsa-miR-4297 hsa-miR-6829-3p hsa-miR-340-5p hsa-miR-4447 hsa-miR-6776-5p hsa-miR-580-5p hsa-miR-30b-3p hsa-miR-6813-5p hsa-miR-378a-5p hsa-let-7f-1-3p hsa-miR-103a-3p hsa-miR-6500-3p hsa-miR-6862-5p hsa-miR-575 hsa-miR-5092 hsa-miR-6499-5p hsa-miR-3666 hsa-miR-193a-3p hsa-miR-2909 hsa-miR-300 hsa-miR-1276 hsa-miR-548av-5p
hsa-miR-1292-3p hsa-miR-1914-5p hsa-miR-6885-3p hsa-let-7e-5p hsa-miR-7162-3p hsa-miR-3689a-3p hsa-miR-4485-5p hsa-miR-6780b-3p hsa-miR-8061 hsa-miR-34b-3p hsa-miR-4474-5p hsa-miR-6131 hsa-miR-31-3p hsa-miR-6854-5p hsa-miR-106b-5p hsa-let-7a-5p hsa-miR-339-5p hsa-miR-122b-3p hsa-miR-6884-5p hsa-miR-4642 hsa-miR-30c-2-3p hsa-miR-5684 hsa-miR-548av-3p hsa-miR-221-5p hsa-miR-7152-5p
hsa-miR-4283 hsa-miR-892b hsa-miR-125a-3p hsa-miR-1285-5p hsa-miR-6502-3p hsa-miR-216b-5p hsa-miR-4722-5p hsa-miR-519d-3p hsa-miR-510-5p hsa-miR-92a-3p hsa-miR-328-3p hsa-miR-138-5p hsa-miR-7977 hsa-miR-363-5p hsa-miR-5192 hsa-miR-625-5p hsa-miR-887-5p hsa-miR-1180-3p hsa-miR-331-5p hsa-miR-16-1-3p hsa-miR-526b-3p hsa-miR-3934-5p hsa-miR-6871-5p hsa-miR-4793-5p hsa-miR-30c-1-3p
hsa-miR-484 hsa-miR-4422 hsa-miR-4673 hsa-miR-5010-5p hsa-miR-4756-5p hsa-miR-548f-5p hsa-miR-4766-3p hsa-miR-6804-5p hsa-miR-3672 hsa-miR-6765-5p hsa-miR-4768-3p hsa-miR-4795-5p hsa-miR-106a-3p hsa-miR-558 hsa-miR-519e-5p hsa-miR-5590-5p hsa-miR-3689b-3p hsa-miR-5698 hsa-miR-3188 hsa-miR-4482-5p hsa-miR-6085 hsa-miR-6499-3p hsa-miR-1233-3p hsa-miR-145-5p hsa-miR-7106-5p
hsa-miR-4311 hsa-miR-519b-3p hsa-miR-6808-5p hsa-miR-183-5p hsa-miR-3976 hsa-miR-302c-3p hsa-miR-139-3p hsa-miR-4649-5p hsa-miR-454-3p hsa-miR-4684-5p hsa-miR-186-3p hsa-miR-5581-5p hsa-miR-3945 hsa-miR-548an hsa-miR-606 hsa-miR-346 hsa-miR-4478 hsa-miR-4760-5p hsa-miR-765 hsa-miR-3149 hsa-let-7a-3p hsa-miR-4268 hsa-miR-29b-2-5p hsa-miR-299-5p hsa-miR-6747-3p
hsa-miR-1260b hsa-miR-4753-5p hsa-miR-498-5p hsa-miR-6742-3p hsa-miR-1231 hsa-miR-3151-3p hsa-miR-1200 hsa-miR-8073 hsa-miR-320a-3p hsa-miR-197-3p hsa-miR-23a-5p hsa-miR-512-5p hsa-miR-335-5p hsa-miR-137-3p hsa-miR-3171 hsa-miR-4790-5p hsa-miR-29b-1-5p hsa-miR-633 hsa-miR-6771-5p hsa-miR-3118 hsa-miR-3929 hsa-miR-759 hsa-miR-3136-5p hsa-miR-2467-5p hsa-miR-520g-3p
hsa-miR-1251-5p hsa-miR-6787-3p hsa-miR-4701-3p hsa-miR-610 hsa-miR-30e-5p hsa-miR-5580-5p hsa-miR-1207-5p hsa-miR-15b-5p hsa-miR-4433a-3p hsa-miR-4736 hsa-miR-199a-5p hsa-miR-885-5p hsa-miR-8055 hsa-miR-136-5p hsa-miR-632 hsa-miR-3074-5p hsa-miR-7161-5p hsa-let-7b-5p hsa-miR-544b hsa-miR-30b-5p hsa-miR-5588-5p hsa-miR-130b-3p hsa-miR-548c-3p hsa-miR-199b-5p hsa-miR-324-5p
hsa-miR-1304-3p hsa-miR-4723-5p hsa-miR-93-3p hsa-miR-371b-5p hsa-miR-4666a-3p hsa-miR-4324 hsa-miR-4638-5p hsa-let-7i-5p hsa-miR-520f-3p hsa-miR-383-3p hsa-miR-4755-3p hsa-miR-501-3p hsa-miR-423-3p hsa-miR-4438 hsa-miR-2277-3p hsa-miR-888-3p hsa-miR-331-3p hsa-miR-4756-3p hsa-miR-31-5p hsa-miR-7107-5p hsa-miR-4668-5p hsa-miR-6869-5p hsa-miR-6849-3p hsa-miR-6124 hsa-miR-2114-3p
hsa-miR-3157-5p hsa-miR-4302 hsa-miR-149-3p hsa-miR-488-5p hsa-miR-6820-3p hsa-miR-186-5p hsa-miR-5002-5p hsa-miR-593-5p hsa-miR-1185-2-3p hsa-miR-6821-3p hsa-miR-4745-5p hsa-miR-7855-5p hsa-miR-125b-5p hsa-miR-8087 hsa-miR-744-5p hsa-miR-5571-3p hsa-miR-767-5p hsa-miR-222-3p hsa-miR-7703 hsa-miR-6731-5p hsa-let-7f-2-3p hsa-miR-5091 hsa-miR-6512-3p hsa-miR-3157-3p hsa-miR-6760-5p
hsa-miR-548k hsa-miR-4513 hsa-miR-517-5p hsa-miR-548p hsa-miR-10b-3p hsa-miR-4472 hsa-miR-302e hsa-miR-6715b-5p hsa-miR-6719-3p hsa-miR-3166 hsa-miR-4649-3p hsa-miR-219a-2-3p hsa-miR-6086 hsa-miR-485-5p hsa-miR-222-5p hsa-miR-503-5p hsa-miR-4284 hsa-let-7d-5p hsa-miR-2392 hsa-miR-6807-5p hsa-miR-660-3p hsa-miR-6825-5p hsa-miR-4525 hsa-miR-764 hsa-miR-6836-3p
hsa-miR-4455 hsa-miR-6770-5p hsa-miR-5694 hsa-miR-134-5p hsa-miR-130a-3p hsa-miR-515-5p hsa-miR-885-3p hsa-miR-4458 hsa-miR-7-5p hsa-miR-6736-5p hsa-miR-215-5p hsa-miR-5197-5p hsa-miR-3622b-5p hsa-miR-218-5p hsa-miR-93-5p hsa-miR-4487 hsa-miR-520h hsa-miR-1281 hsa-miR-4796-3p hsa-miR-4665-5p hsa-miR-19b-3p hsa-miR-107 hsa-miR-6868-5p hsa-miR-2115-5p hsa-miR-651-3p
hsa-miR-6729-3p hsa-miR-665 hsa-miR-939-3p hsa-miR-504-3p hsa-miR-4695-5p hsa-miR-7150 hsa-miR-372-5p hsa-miR-5001-3p hsa-miR-6794-3p hsa-miR-130b-5p hsa-miR-6822-3p hsa-miR-6853-5p hsa-miR-106a-5p
